Set: protein secretion
Species: Homo sapiens
Database: Harmonizome dataset GO Biological Process Annotations 2025
Description: The controlled release of proteins from a cell. (Gene Ontology, GO_0009306)
Link: http://amigo.geneontology.org/amigo/term/GO:0009306
Set type: biological process
Association: gene-biological process associations from curated gene annotations
Measurement: association by literature curation

Genes (61):
HNF1A GPLD1 CANX CTAGE9 ADCYAP1 PDIA4 CTAGE1 NECAB3 TVP23C-CDRT4 PPY AP1B1 MTTP RIMS2 NEUROD1 GALP TMEM167A MIA3 COPG1 ARL4D SNX19 AP1G1 SVBP RCN3 OLFM2 ABCA1
CTAGE15 SLC30A8 CTAGE8 COPG2 PDHX SEL1L MON1A PCSK5 PTPRN ARFGAP3 PARK7 CLSTN3 FAM3B CTAGE6 GSDMD AP1S1 CFAP73 TVP23A LTBP3 SCG2 TANGO2 STEAP3 TVP23B NAGPA WLS
PORCN GOLPH3 AP1M2 ZNF395 CPAMD8 GNAS CYB5R4 FGG TANGO6 CAMK2G MAFA
